Gene set: PMC7177281 F1
Species: Homo sapiens
Database: Enrichr library PFOCR Pathways 2023
Study: PMC7177281
Set type: genes read from a pathway figure of a published paper
Resource: https://pfocr.wikipathways.org/

Genes (10):
EGF, SMAD3, IGF1, EGFR, IGF1R, NGF, IGF2, SMAD2, BDNF, IGF2R
